Organism: Homo sapiens
Source: Probes & Drugs

Targets (4):
- POLB (DNA polymerase beta): biochemical pActivity 4.65
- SBMC: biochemical pActivity 4.97
- SKA: biochemical pActivity 5.46
- FFP: biochemical pActivity 4.3

Compound: PD232299
